Gene list: TEMUTERKIB
Species: Homo sapiens
Database: Harmonizome dataset DGIdb Drug Targets 2026
Link: https://dgidb.org/results?searchType=drug&searchTerms=TEMUTERKIB
Set type: drug
Association: protein-drug associations by data aggregation and curation
Measurement: association by data aggregation

Genes (7):
- MAPK3 (mitogen-activated protein kinase 3)
- NRAS (NRAS proto-oncogene, GTPase)
- MAP2K1 (mitogen-activated protein kinase kinase 1)
- HRAS (HRas proto-oncogene, GTPase)
- FGFR2 (fibroblast growth factor receptor 2)
- BRAF (B-Raf proto-oncogene, serine/threonine kinase)
- MAPK1 (mitogen-activated protein kinase 1)
